Organism: Rattus norvegicus
Source: Rat Genome Database, Mammalian Phenotype annotations

Genes whose perturbation gives this phenotype (2):
- Depdc5 (DEP domain containing 5, GATOR1 subcomplex subunit): PMID:26873552
- Eml1 (EMAP like 1): PMID:9236234

Phenotype: abnormal neocortex morphology
any structural anomaly of the larger part of the mammalian cerebral cortex, distinguished from the allocortex by being composed of a larger number of nerve cells arranged in six layers
Identifier: MP:0008547
Synonyms: abnormal homotypic cortex morphology; abnormal homotypical cortex morphology; abnormal isocortex morphology; abnormal neopallium morphology; abnormal nonolfactory cortex morphology
Parent terms: is a abnormal cerebral cortex morphology
